Organism: Mus musculus
Source: Alliance of Genome Resources curated wild-type expression
Aspect: anatomical structure

Genes expressed here (87):
- Abcb1a (ATP-binding cassette, sub-family B member 1A): (TS26, immunohistochemistry) PMID:20709040; (TS23, immunohistochemistry) PMID:20709040
- Acta2 (actin alpha 2, smooth muscle, aorta): (TS28, immunohistochemistry) PMID:40097733; (TS28, immunohistochemistry) PMID:18059000; 1 more
- Adcy4 (adenylate cyclase 4): (TS28, RNA in situ) PMID:16615126
- Adgrb1 (adhesion G protein-coupled receptor B1): (TS28, immunohistochemistry) PMID:23020941; (TS27, immunohistochemistry) PMID:23020941
- Agrn (agrin): (TS22, knock-in reporter) PMID:11018052; (TS26, immunohistochemistry) PMID:11018052
- Aif1 (allograft inflammatory factor 1): (TS20, immunohistochemistry) PMID:40934928
- Alb (albumin): (TS28, immunohistochemistry) PMID:32895288
- Aopep (aminopeptidase O): (TS28, knock-in reporter) PMID:17803194
- Aqp4 (aquaporin 4): (TS27, immunohistochemistry) PMID:24915007
- Bsg (basigin): (TS28, immunohistochemistry) PMID:18456655
- Carmn (cardiac mesoderm enhancer-associated non-coding RNA): (TS28, knock-in reporter) PMID:34694145
- Cav1 (caveolin 1, caveolae protein): (TS26, immunohistochemistry) PMID:29379878; (TS26, RNA in situ) PMID:29379878
- Ccm2 (cerebral cavernous malformation 2): (TS28, RNA in situ) PMID:16455310
- Ccn2 (cellular communication network factor 2): (TS27, RNA in situ) PMID:12712324
- Cd2ap (CD2-associated protein): (TS25, immunohistochemistry) PMID:18177421
- Cdh5 (cadherin 5): (TS27, RNA in situ) PMID:17278136; (TS23, RNA in situ) PMID:17278136; 1 more
- Col15a1 (collagen, type XV, alpha 1): (TS21, immunohistochemistry) PMID:11827796; (TS26, immunohistochemistry) PMID:11827796; 4 more
- Col4a1 (collagen, type IV, alpha 1): (TS26, immunohistochemistry) PMID:11827796; (TS21, immunohistochemistry) PMID:11827796; 2 more
- Col6a1 (collagen, type VI, alpha 1): (TS22, immunohistochemistry) PMID:8806434; (TS21, immunohistochemistry) PMID:8806434
- Col6a2 (collagen, type VI, alpha 2): (TS22, immunohistochemistry) PMID:8806434; (TS21, immunohistochemistry) PMID:8806434
- Col6a3 (collagen, type VI, alpha 3): (TS22, immunohistochemistry) PMID:8806434; (TS21, immunohistochemistry) PMID:8806434
- Cspg4 (chondroitin sulfate proteoglycan 4): (TS18, immunohistochemistry) PMID:25733312; (TS21, immunohistochemistry) PMID:26129894; 4 more
- Dag1 (dystroglycan 1): (TS26, immunohistochemistry) PMID:24915007; (TS24, immunohistochemistry) PMID:24915007
- Dll4 (delta like canonical Notch ligand 4): (TS28, RNA in situ) PMID:10837024
- Efnb2 (ephrin B2): (TS28, knock-in reporter) PMID:22354871
- Epas1 (endothelial PAS domain protein 1): (TS28, RNA in situ) PMID:9178256
- Flna (filamin, alpha): (TS25, immunohistochemistry) PMID:17145501
- Flnb (filamin, beta): (TS25, immunohistochemistry) PMID:17145501
- Flot1 (flotillin 1): (TS22, immunohistochemistry) PMID:21068336
- Flot2 (flotillin 2): (TS22, immunohistochemistry) PMID:21068336
- Flt1 (FMS-like tyrosine kinase 1): (TS22, RNA in situ) PMID:28698213; (TS24, RNA in situ) PMID:28698213
- Foxc1 (forkhead box C1): (TS18, immunohistochemistry) PMID:25733312
- Foxf1 (forkhead box F1): (TS28, knock-in reporter) PMID:12711542
- Foxq1 (forkhead box Q1): (TS28, RNA in situ) PMID:40097733; (TS20, RNA in situ) PMID:40097733
- Homer1 (homer scaffolding protein 1): (TS28, immunohistochemistry) PMID:32070057
- Homer2 (homer scaffolding protein 2): (TS28, immunohistochemistry) PMID:32070057
- Homer3 (homer scaffolding protein 3): (TS28, immunohistochemistry) PMID:32070057; (TS28, RNA in situ) PMID:32070057
- Hspg2 (perlecan (heparan sulfate proteoglycan 2)): (TS21, immunohistochemistry) PMID:9337134
- Id1 (inhibitor of DNA binding 1, HLH protein): (TS19, RNA in situ) PMID:8922523; (TS24, RNA in situ) PMID:8922523; 1 more
- Id3 (inhibitor of DNA binding 3): (TS24, RNA in situ) PMID:8922523; (TS19, RNA in situ) PMID:8922523
- Itgb1 (integrin beta 1 (fibronectin receptor beta)): (TS20, immunohistochemistry) PMID:22982319; (TS27, immunohistochemistry) PMID:11978833
- Kdr (kinase insert domain protein receptor): (TS19, immunohistochemistry) PMID:25733312; (TS23, RNA in situ) PMID:20439428; 7 more
- Lama5 (laminin, alpha 5): (TS26, immunohistochemistry) PMID:11978833
- Lamc1 (laminin, gamma 1): (TS26, immunohistochemistry) PMID:22222602; (TS28, immunohistochemistry) PMID:22222602; 2 more
- Lamc3 (laminin gamma 3): (TS25, immunohistochemistry) PMID:22222602; (TS25, immunohistochemistry) PMID:21572413; 6 more
- Lsr (lipolysis stimulated lipoprotein receptor): (TS27, immunohistochemistry) PMID:25753034; (TS28, immunohistochemistry) PMID:25753034; 1 more
- Lyn (Lyn proto-oncogene, Src family tyrosine kinase): (TS28, RNA in situ) PMID:7589891
- Mfsd2a (MFSD2 lysolipid transporter A, lysophospholipid): (TS28, knock-in reporter) PMID:29764841
- Mir126a (microRNA 126a): (TS17, RNA in situ) PMID:24562769
- Myh11 (myosin, heavy polypeptide 11, smooth muscle): (TS28, knock-in reporter) PMID:33356387
- Nes (nestin): (TS28, immunohistochemistry) PMID:18366138
- Nhs (NHS actin remodeling regulator): (TS27, immunohistochemistry) PMID:19447104
- Nkd1 (naked cuticle 1): (TS24, RNA in situ) PMID:28698213; (TS22, RNA in situ) PMID:28698213
- Nrp1 (neuropilin 1): (TS20, immunohistochemistry) PMID:20723208
- Ocln (occludin): (TS28, immunohistochemistry) PMID:25753034
- Ostf1 (osteoclast stimulating factor 1): (TS28, knock-in reporter) PMID:28936620
- Pald1 (phosphatase domain containing, paladin 1): (TS28, knock-in reporter) PMID:22354871; (TS17, knock-in reporter) PMID:22354871; 2 more
- Pdcd10 (programmed cell death 10): (TS28, RNA in situ) PMID:16455310
- Pdgfrb (platelet derived growth factor receptor, beta polypeptide): (TS27, immunohistochemistry) PMID:23020941; (TS18, immunohistochemistry) PMID:25733312; 1 more
- Pecam1 (platelet/endothelial cell adhesion molecule 1): (TS20, immunohistochemistry) PMID:25908104; (TS20, immunohistochemistry) PMID:25753034; 26 more
- Piezo1 (piezo-type mechanosensitive ion channel component 1): (TS22, RNA in situ) PMID:38411929; (TS20, RNA in situ) PMID:38411929; 1 more
- Pkd1 (polycystin 1, transient receptor potential channel interacting): (TS28, knock-in reporter) PMID:11593033
- Ppard (peroxisome proliferator activator receptor delta): (TS24, RNA in situ) PMID:28698213; (TS22, RNA in situ) PMID:28698213
- Ppp1ca (protein phosphatase 1 catalytic subunit alpha): (TS25, RNA in situ) PMID:19389629
- Ppp1cc (protein phosphatase 1 catalytic subunit gamma): (TS22, RNA in situ) PMID:19389629
- Prnd (prion like protein doppel): (TS22, RNA in situ) PMID:32895288; (TS25, immunohistochemistry) PMID:32895288; 2 more
- Procr (protein C receptor, endothelial): (TS28, immunohistochemistry) PMID:12195698; (TS27, immunohistochemistry) PMID:12195698
- Ptprb (protein tyrosine phosphatase receptor type B): (TS28, RNA in situ) PMID:10557082
- Ptprm (protein tyrosine phosphatase receptor type M): (TS22, RNA in situ) PMID:9510027
- Rai1 (retinoic acid induced 1): (TS28, knock-in reporter) PMID:17517686
- Reep3 (receptor accessory protein 3): (TS22, RNA in situ) PMID:21345367
- S1pr1 (sphingosine-1-phosphate receptor 1): (TS21, RNA in situ) PMID:12401212
- Sco1 (SCO1 cytochrome c oxidase assembly protein): (TS28, immunohistochemistry) PMID:20864674
- Slc2a1 (solute carrier family 2 (facilitated glucose transporter), member 1): (TS28, immunohistochemistry) PMID:23945394; (TS26, immunohistochemistry) PMID:23945394; 3 more
- Sparc (secreted acidic cysteine rich glycoprotein): (TS24, RNA in situ) PMID:35253855; (TS26, RNA in situ) PMID:35253855; 6 more
- Sparcl1 (SPARC-like 1): (TS24, RNA in situ) PMID:35253855; (TS26, RNA in situ) PMID:35253855
- Stmn2 (stathmin-like 2): (TS28, RNA in situ) PMID:40097733; (TS20, RNA in situ) PMID:40097733
- Stra6 (stimulated by retinoic acid gene 6): (TS28, immunohistochemistry) PMID:9203140
- Tec (tec protein tyrosine kinase): (TS22, RNA in situ) PMID:9419413; (TS20, RNA in situ) PMID:9419413
- Tek (TEK receptor tyrosine kinase): (TS20, RNA in situ) PMID:7647376; (TS22, RNA in situ) PMID:7647376; 1 more
- Tie1 (tyrosine kinase with immunoglobulin-like and EGF-like domains 1): (TS22, RNA in situ) PMID:7647376; (TS23, RNA in situ) PMID:7647376; 1 more
- Tjp1 (tight junction protein 1): (TS26, immunohistochemistry) PMID:10320755; (TS26, immunohistochemistry) PMID:24915007; 4 more
- Tmem204 (transmembrane protein 204): (TS23, RNA in situ) PMID:20439428; (TS24, RNA in situ) PMID:20439428
- Tmsb4x (thymosin, beta 4, X chromosome): (TS20, RNA in situ) PMID:8634336
- Tnc (tenascin C): (TS28, immunohistochemistry) PMID:2479585
- Ttyh2 (tweety family member 2): (TS22, RNA in situ) PMID:28698213; (TS24, RNA in situ) PMID:28698213
- Yap1 (yes-associated protein 1): (TS27, immunohistochemistry) PMID:31586559; (TS28, immunohistochemistry) PMID:31586559; 1 more

Structure: brain blood vessel
Identifier: EMAPA:35182
Parent terms: is a head blood vessel; part of brain
